Organism: Mus musculus
Source: MSigDB 2026.2.Mm, Mammalian Phenotype Ontology

Members (12):
- Abca13 (ATP-binding cassette, sub-family A member 13)
- Col13a1 (collagen, type XIII, alpha 1)
- Eps15l1 (EGFR pathway substrate 15-like 1)
- Ip6k1 (inositol hexaphosphate kinase 1)
- Plcg2 (phospholipase C, gamma 2)
- Plpp6 (phospholipid phosphatase 6)
- Pten (phosphatase and tensin homolog)
- Sh3glb2 (SH3-domain GRB2-like endophilin B2)
- Smap1 (small ArfGAP 1)
- Synj1 (synaptojanin 1)
- Tbc1d24 (TBC1 domain family, member 24)
- Vps41 (VPS41 HOPS complex subunit)

Gene set: MP_ABNORMAL_ENDOCYTOSIS
any anomaly in the vesicle-mediated transport process in which cells take up external materials or membrane constituents by the invagination of a small region of the plasma membrane to form a new membrane-bounded vesicle
Exact source: MP:0030951
